Organism: Homo sapiens
Source: ChEA3 tissue library, lymphatic
Content: genes co-expressed with the factor in samples of this tissue

Co-expressed genes (300):
ZNF766, ZNF268, ZNF148, ZNF426, CLPX, ZNF708, ZNF678, NAA25, VPS35, RIF1, MGA, ICE2, ZNF623, WDR3, GTF2A1, KRABD5, ZNF772, MTREX, TRIP11, ZNF253, ZNF510, RANBP2, UBA6, HECTD1, ZNF557,
ARFGEF1, VPS41, ZNF440, GPATCH2, TPR, RBM15, SECISBP2L, CTD-2245F17.3, SIKE1, ZNF441, MIB1, SLC35F5, RAB3IP, ZNF264, ZNF252P, EXOSC6, RPGRIP1L, APC, ZNF33B, TOR1AIP2, USP33, XPNPEP3, AHCTF1, APPL1, STAG2,
TRNT1, CPSF2, TGS1, ESCO1, CMTR2, RO60, ATRX, OTUD3, ZNF714, RNF169, ZNF568, DNAJC10, ZNF329, DMXL1, ZNF836, ZNF880, ZNF737, C6orf163, ZNF555, ZZZ3, SBNO1, PCM1, FAM120C, SCAF11, SNRNP48,
KMT5B, UGGT1, AP005901.1, ZNF382, FAM135A, ZNF347, ERBIN, TCEANC2, LRRC57, UTP20, ICA1L, CARF, RNF41, SHOC2, ZNF546, DTD2, NUFIP2, ZFYVE16, ZSCAN2, NSD1, SRBD1, ZNF587B, ZNF397, KLHL9, ZXDA,
UBE3A, ZFP30, DHFR2, ATP11B, HLCS, TMEM192, SLC33A1, GPALPP1, XIAP, MRPL42, CAND1, ZNF527, TADA2A, GABPB2, ARL5A, RP11-578F21.1, FRYL, PBRM1, EIF4B, KIAA1143, TRPM7, ZRANB3, BAG4, SP3, INTS2,
GFM1, BRWD1, DCAF16, CHD9, ZNF780B, PTCD2, ZNF320, GNL3L, NDUFS1, FBXO22, ZNF776, DDX6, NUP43, SRD5A1, ZNF70, ZNF169, TUBGCP5, ADAMTS6, ZNF621, ZNF43, RPP14, SNAPC3, ZKSCAN1, SNX25, METTL16,
EXOC6B, DHX36, ZNF644, AKAP9, ZNF790, GOSR1, WDR5B, RRM2B, DPY19L3, PDS5A, ZNF141, PANK3, GDAP2, GPR137C, NPAP1, CYB5R5, ADAM17, ZNF91, ZNF879, TBC1D32, FAM227A, TIMM9P2, ZNF724, RP11-608O8.2, ZNF100,
CEP295, RUNDC1, PMS2, ICE1, ZNF12, NUP205, TMEM33, SANBR, AP4E1, RRP15, WASHC4, PEX13, MAK, PCDHGB3, ZNF124, FKTN, XPO4, NAA15, HERC2P5, SUDS3, NRDE2, AGO3, TBCK, CCDC186, ZNF695,
ANKRD26, IBTK, PGBD2, THUMPD1, INO80, BBX, ZNF587, ZNF726, KLHL27, MAN1A2, ZNF260, SLX4IP, HERC2P8, RSPRY1, RAB3GAP1, ZNF627, ZNF493, RABEP1, ZNF549, ZNF791, USP34, ZBTB41, SEH1L, BDP1, ZNF561,
SUV39H2, ZNF248, CHD6, C8orf34, ANKRD17, CEP97, ZNF451, IFNAR1, TBC1D30, ZYG11B, BIRC6, SIM2, RBAK, ZNF808, CARNMT1, MDN1, SF3B3, MTR, ZNF350, PURA, FAM151B, ZNF8, XRCC2, TRIM37, KDM5A,
GOLGA3, ZNF431, RP11-568G11.4, LTN1, ZNF626, ARL10, FAM161A, PLLP, NBAS, FAN1, ZNF658, ZNF24, LIG3, QTRT2, ZNF33A, AL109923.1, PHIP, ZNF681, ZNF570, KLHL24, ZNF528, MTMR9, RLIM, FAAP24, THOC2,
HEATR1, NUP155, ZNF559-ZNF177, FNBP1P1, ZNF84, PIGN, PRPF40A, PCDHGA8, ZDHHC23, SAMD13, STRBP, MAB21L3, ZFP14, TASOR, ABHD18, RP11-174F8.1, MED13, JMJD1C, RP11-307A17.2, TMEM65, CCDC144BP, WDR12, PHF14, ZFP62, ZNF610

Transcription factor: ZNF616 (zinc finger protein 616)
